# Ser-tRNA(Ala) deacylase activity

Organism: Danio rerio
Source: Gene Ontology annotations
Aspect: molecular function
Evidence codes: IBA biological aspect of ancestor

Catalysis of the hydrolysis of misacylated Ser-tRNA(Ala).

Genes annotated directly (1):
- aarsd1 (alanyl-tRNA synthetase domain containing 1): enables, IBA

Identifier: GO:0002196
Parent terms: is a aminoacyl-tRNA deacylase activity
